Organism: Nakaseomyces glabratus CBS 138
Source: Gene Ontology annotations
Aspect: cellular component
Evidence codes: IEA electronic annotation

Genes annotated directly (2):
- CAGL0A00803g: part of, IEA
- CAGL0A03630g: part of, IEA

GO term: transcription factor TFIIIC complex
A heterotrimeric transcription factor complex that is involved in regulating transcription from RNA polymerase III (Pol III) promoters. TFIIIC contains three conserved subunits that associate with the proximal Pol III promoter element, and additional subunits that associate with sequence elements downstream of the promoter and are more diverged among species. It also functions as a boundary element to partition genome content into distinct domains outside Pol III promoter regions.
Identifier: GO:0000127
Parent terms: is a RNA polymerase III transcription regulator complex
